Organism: Homo sapiens
Source: miEAA, NPInter mature

microRNAs (4):
hsa-miR-30b-3p, hsa-miR-30d-3p, hsa-miR-30e-3p, hsa-miR-9-5p

microRNA set: RP11-567I13.1
